# positive regulation of intracellular protein transport

Organism: Homo sapiens
Source: Harmonizome dataset GO Biological Process Annotations
Set type: biological process
Association: gene-biological process associations from curated gene annotations
Measurement: association by literature curation

Any process that decreases the frequency, rate or extent of the directed movement of proteins within cells. (Gene Ontology, GO_0090316)

Genes (139):
- ACSL3 (acyl-CoA synthetase long chain family member 3)
- AKAP6 (A-kinase anchoring protein 6)
- AKT2 (AKT serine/threonine kinase 2)
- ANK3 (ankyrin 3)
- ANP32B (acidic nuclear phosphoprotein 32 family member B)
- B3GAT3 (beta-1,3-glucuronyltransferase 3)
- BAMBI (BMP and activin membrane bound inhibitor)
- BCAS3 (BCAS3 microtubule associated cell migration factor)
- BMP4 (bone morphogenetic protein 4)
- BMPR1A (bone morphogenetic protein receptor type 1A)
- C2CD5 (C2 calcium dependent domain containing 5)
- CAMK1 (calcium/calmodulin dependent protein kinase I)
- CAMK4 (calcium/calmodulin dependent protein kinase IV)
- CCL19 (C-C motif chemokine ligand 19)
- CD27 (CD27 molecule)
- CDC42 (cell division cycle 42)
- CDC50A (cell division cycle 50 P4-ATPase accessory subunit A)
- CDC50B (cell division cycle 50 P4-ATPase accessory subunit B)
- CDH1 (cadherin 1)
- CDK1 (cyclin dependent kinase 1)
- CDK5 (cyclin dependent kinase 5)
- CDK5R1 (cyclin dependent kinase 5 regulatory subunit 1)
- CEMIP (cell migration inducing hyaluronidase 1)
- CEP131 (centrosomal protein 131)
- CEP290 (centrosomal protein 290)
- CHERP (calcium homeostasis endoplasmic reticulum protein)
- CHP1 (calcineurin like EF-hand protein 1)
- CHP2 (calcineurin like EF-hand protein 2)
- CHRM1 (cholinergic receptor muscarinic 1)
- CIB1 (calcium and integrin binding 1)
- CNST (consortin, connexin sorting protein)
- CSF3 (colony stimulating factor 3)
- DAB2 (DAB adaptor protein 2)
- DACT1 (dishevelled binding antagonist of beta catenin 1)
- DMAP1 (DNA methyltransferase 1 associated protein 1)
- ECT2 (epithelial cell transforming 2)
- EDA (ectodysplasin A)
- EDAR (ectodysplasin A receptor)
- EGF (epidermal growth factor)
- EGFR (epidermal growth factor receptor)
- EMD (emerin)
- ERBB4 (erb-b2 receptor tyrosine kinase 4)
- FIS1 (fission, mitochondrial 1)
- FLNA (filamin A)
- GAS6 (growth arrest specific 6)
- GLI3 (GLI family zinc finger 3)
- GREM1 (gremlin 1, DAN family BMP antagonist)
- GSK3B (glycogen synthase kinase 3 beta)
- HDAC3 (histone deacetylase 3)
- HSP90AB1 (heat shock protein 90 alpha family class B member 1)
- HYAL2 (hyaluronidase 2)
- ICE1 (interactor of little elongation complex ELL subunit 1)
- IGF1 (insulin like growth factor 1)
- IL12B (interleukin 12B)
- IL18 (interleukin 18)
- IL18R1 (interleukin 18 receptor 1)
- IL1B (interleukin 1 beta)
- IL23A (interleukin 23 subunit alpha)
- IL6 (interleukin 6)
- IPO5 (importin 5)
- ITGB1BP1 (integrin subunit beta 1 binding protein 1)
- JAK2 (Janus kinase 2)
- JUP (junction plakoglobin)
- KANK1 (KN motif and ankyrin repeat domains 1)
- KPNA1 (karyopherin subunit alpha 1)
- LACRT (lacritin)
- LEP (leptin)
- MAPK14 (mitogen-activated protein kinase 14)
- MAVS (mitochondrial antiviral signaling protein)
- MDM2 (MDM2 proto-oncogene)
- MED1 (mediator complex subunit 1)
- MFF (mitochondrial fission factor)
- MIEF1 (mitochondrial elongation factor 1)
- MIEF2 (mitochondrial elongation factor 2)
- MTCL1 (microtubule crosslinking factor 1)
- MYO1C (myosin IC)
- NLRP12 (NLR family pyrin domain containing 12)
- NODAL (nodal growth differentiation factor)
- OAZ1 (ornithine decarboxylase antizyme 1)
- OAZ2 (ornithine decarboxylase antizyme 2)
- PARP1 (poly(ADP-ribose) polymerase 1)
- PCM1 (pericentriolar material 1)
- PCNT (pericentrin)
- PDCD5 (programmed cell death 5)
- PDZK1 (PDZ domain containing 1)
- PIK3R1 (phosphoinositide-3-kinase regulatory subunit 1)
- PIK3R2 (phosphoinositide-3-kinase regulatory subunit 2)
- PLK3 (polo like kinase 3)
- PPP3CA (protein phosphatase 3 catalytic subunit alpha)
- PPP3CB (protein phosphatase 3 catalytic subunit beta)
- PPP3R1 (protein phosphatase 3 regulatory subunit B, alpha)
- PRKACA (protein kinase cAMP-activated catalytic subunit alpha)
- PTGS2 (prostaglandin-endoperoxide synthase 2)
- RAB29 (RAB29, member RAS oncogene family)
- RAPGEF3 (Rap guanine nucleotide exchange factor 3)
- RBCK1 (RANBP2-type and C3HC4-type zinc finger containing 1)
- RBM22 (RNA binding motif protein 22)
- RBPMS (RNA binding protein, mRNA processing factor)
- RHOA (ras homolog family member A)
- RIGI (RNA sensor RIG-I)
- SEC16B (SEC16 homolog B, endoplasmic reticulum export factor)
- SEMA5A (semaphorin 5A)
- SFN (stratifin)
- SFRP2 (secreted frizzled related protein 2)
- SHH (sonic hedgehog signaling molecule)
- SLC51B (SLC51 subunit beta)
- SLC9A1 (solute carrier family 9 member A1)
- SMAD3 (SMAD family member 3)
- SMAD4 (SMAD family member 4)
- SMO (smoothened, frizzled class receptor)
- SORL1 (sortilin related receptor 1)
- SPHK1 (sphingosine kinase 1)
- STING1 (stimulator of interferon response cGAMP interactor 1)
- TCAF1 (TRPM8 channel associated factor 1)
- TCAF2 (TRPM8 channel associated factor 2)
- TCF7L2 (transcription factor 7 like 2)
- TEK (TEK receptor tyrosine kinase)
- TENM1 (teneurin transmembrane protein 1)
- TGFB1 (transforming growth factor beta 1)
- TGFB3 (transforming growth factor beta 3)
- TGFBR1 (transforming growth factor beta receptor 1)
- TLR2 (toll like receptor 2)
- TLR3 (toll like receptor 3)
- TLR4 (toll like receptor 4)
- TLR7 (toll like receptor 7)
- TLR9 (toll like receptor 9)
- TNF (tumor necrosis factor)
- TNFRSF1A (TNF receptor superfamily member 1A)
- TNFSF14 (TNF superfamily member 14)
- TPR (translocated promoter region, nuclear basket protein)
- TRIM28 (tripartite motif containing 28)
- TRIP6 (thyroid hormone receptor interactor 6)
- UACA (uveal autoantigen with coiled-coil domains and ankyrin repeats)
- UBR5 (ubiquitin protein ligase E3 component n-recognin 5)
- VAMP2 (vesicle associated membrane protein 2)
- WNT3A (Wnt family member 3A)
- XPO4 (exportin 4)
- ZIC1 (Zic family zinc finger 1)
- ZPR1 (ZPR1 zinc finger)

Link: http://amigo.geneontology.org/amigo/term/GO:0090316
